epigenetic regulation of gene expression
Caenorhabditis elegans, Gene Ontology annotations

A process that modulates the frequency, rate or extent of gene expression through chromatin remodeling either by modifying higher order chromatin fiber structure, nucleosomal histones, or cytosine methylation of DNA. Once established, this regulation may be maintained over many cell divisions. It can also be heritable in the absence of the instigating signal.

Identifier: GO:0040029
Synonyms: regulation of gene expression, epigenetic
Parent terms: is a chromatin remodeling; is a regulation of gene expression
Child terms with annotated genes: sex-chromosome dosage compensation (16); negative regulation of gene expression, epigenetic (79); positive regulation of gene expression, epigenetic (3)
Aspect: biological process
Evidence codes: IBA biological aspect of ancestor; IDA direct assay; IEA electronic annotation; IMP mutant phenotype

Genes annotated directly (10):
- baz-2 (Bromodomain adjacent to zinc finger domain protein 2): involved in, IMP PMID:32103178
- damt-1 (DNA N6-methyl methyltransferase): involved in, IMP PMID:25936839
- mes-2 (Histone-lysine N-methyltransferase mes-2): involved in, IMP (occurs in germ line) PMID:23103171
- mes-4 (Histone-lysine N-methyltransferase mes-4): involved in, IMP (occurs in germ line) PMID:23103171
- met-2 (Histone-lysine N-methyltransferase met-2): involved in, IMP PMID:24979765
- rha-1 (ATP-dependent RNA helicase A;RNA helicase): involved in, IEA
- set-6 (Histone-lysine N-methyltransferase set-6): involved in, IMP PMID:32103178
- sop-2 (Polycomb protein sop-2;SAM domain-containing protein): involved in, IDA PMID:15200961; IMP PMID:16501168
- sor-1 (Sop-2-related protein 1): involved in, IMP PMID:16501168
- spr-5 (Lysine-specific histone demethylase 1): involved in, IMP PMID:24979765; IBA

Genes annotated directly: involved in, IBA (7):
- lsd-1 (Lysine-specific histone demethylase)
- hda-6 (Histone deacetylase 6;UBP-type domain-containing protein;histone deacetylase)
- F22B7.9 (uncharacterized protein)
- hda-10 (Histone deacetylase domain-containing protein)
- hda-5 (Histone deacetylase domain-containing protein)
- hda-4 (Histone deacetylase 4)
- hda-11 (Histone deacetylase 11)

Further genes annotated to more specific terms (93):
btf-1, capg-1, cec-1, cec-3, cec-6, ceh-91, csb-1, D1053.2, dot-1.1, dot-1.2, dot-1.3, dot-1.4, dot-1.5, dpy-26, dpy-27, dpy-28, dpy-30, fox-1, hat-1, hda-1, hda-2, hda-3, his-12, his-16, his-19,
his-21, his-3, his-30, his-33, his-35, his-43, his-47, his-51, his-53, his-57, his-61, his-65, his-68, his-7, hpl-1, hpl-2, htas-1, htz-1, ifa-1, ifa-3, ifa-4, ifb-1, ifb-2, ifc-1, ifc-2,
ifd-1, ifd-2, ifp-1, isw-1, lex-1, lin-28, lmn-1, mbd-2, melo-1, mes-6, mina-1, mix-1, mrg-1, mua-6, nrde-2, ppm-1.D, pqn-15, prg-1, rde-1, rrf-3, rrp-8, sdc-1, sdc-2, sdc-3, sea-1,
sea-2, set-1, set-25, sex-1, sir-2.1, smrd-1, sosi-1, spat-3, swsn-4, T11G6.5, tam-1, tap-1, tdrd-3, wago-4, wdr-5.1, xol-1, Y75B8A.31, znfx-1
